Organism: Homo sapiens
Source: Harmonizome dataset CCLE Cell Line Gene Mutation Profiles
Set type: cell line
Association: gene-cell line associations by mutation of gene in cell line
Measurement: gene mutation by hybrid capture sequencing

Genes (89):
- MAPK14 (mitogen-activated protein kinase 14)
- HOXD13 (homeobox D13)
- RB1 (RB transcriptional corepressor 1)
- TFR2 (transferrin receptor 2)
- MAML2 (mastermind like transcriptional coactivator 2)
- NR1H2 (nuclear receptor subfamily 1 group H member 2)
- NCAM1 (neural cell adhesion molecule 1)
- NEK3 (NIMA related kinase 3)
- TEC (tec protein tyrosine kinase)
- DAPK1 (death associated protein kinase 1)
- EIF4E (eukaryotic translation initiation factor 4E)
- TNN (tenascin N)
- MAP3K14 (mitogen-activated protein kinase kinase kinase 14)
- NPR1 (natriuretic peptide receptor 1)
- ADAM28 (ADAM metallopeptidase domain 28)
- LPP (LIM domain containing preferred translocation partner in lipoma)
- MAP3K19 (mitogen-activated protein kinase kinase kinase 19)
- NPM1 (nucleophosmin 1)
- BIRC2 (baculoviral IAP repeat containing 2)
- EP300 (EP300 lysine acetyltransferase)
- MAP3K1 (mitogen-activated protein kinase kinase kinase 1)
- DGKB (diacylglycerol kinase beta)
- PDGFRA (platelet derived growth factor receptor alpha)
- PCM1 (pericentriolar material 1)
- ILK (integrin linked kinase)
- STRADA (STE20 related adaptor alpha)
- MAP3K4 (mitogen-activated protein kinase kinase kinase 4)
- TTN (titin)
- MAPKAPK3 (MAPK activated protein kinase 3)
- TCL6 (T cell leukemia/lymphoma 6)
- CDC25A (cell division cycle 25A)
- XPO4 (exportin 4)
- ETV1 (ETS variant transcription factor 1)
- MN1 (MN1 proto-oncogene, transcriptional regulator)
- CTBP2 (C-terminal binding protein 2)
- PRKDC (protein kinase, DNA-activated, catalytic subunit)
- PKDCC (protein kinase domain containing, cytoplasmic)
- GRIA3 (glutamate ionotropic receptor AMPA type subunit 3)
- CACNB2 (calcium voltage-gated channel auxiliary subunit beta 2)
- CEP43 (centrosomal protein 43)
- NCOA3 (nuclear receptor coactivator 3)
- PDE4DIP (phosphodiesterase 4D interacting protein)
- ADGRB3 (adhesion G protein-coupled receptor B3)
- AAK1 (AP2 associated kinase 1)
- PIK3C2G (phosphatidylinositol-4-phosphate 3-kinase catalytic subunit type 2 gamma)
- MECOM (MDS1 and EVI1 complex locus)
- ITGB8 (integrin subunit beta 8)
- ADGRG4 (adhesion G protein-coupled receptor G4)
- CDK11B (cyclin dependent kinase 11B)
- VEGFC (vascular endothelial growth factor C)
- RBBP8 (RB binding protein 8, endonuclease)
- ADAM17 (ADAM metallopeptidase domain 17)
- MCM3AP-AS1 (MCM3AP antisense RNA 1)
- FN1 (fibronectin 1)
- FLI1 (Fli-1 proto-oncogene, ETS transcription factor)
- PHIP (PHIP subunit of CUL4-Ring ligase complex)
- TP53 (tumor protein p53)
- HIF1A (hypoxia inducible factor 1 subunit alpha)
- TRPS1 (transcriptional repressor GATA binding 1)
- NFIA (nuclear factor I A)
- PTPRT (protein tyrosine phosphatase receptor type T)
- TMEM123 (transmembrane protein 123)
- CCR5 (C-C motif chemokine receptor 5)
- HNF1A (HNF1 homeobox A)
- PMS1 (PMS1 homolog 1, mismatch repair system component)
- PRP4K (pre-mRNA processing factor kinase PRP4K)
- RPS6KL1 (ribosomal protein S6 kinase like 1)
- RECQL4 (RecQ like helicase 4)
- ITPR2 (inositol 1,4,5-trisphosphate receptor type 2)
- PAPPA (pappalysin 1)
- EPHA8 (EPH receptor A8)
- ALS2 (alsin Rho guanine nucleotide exchange factor ALS2)
- AURKC (aurora kinase C)
- ACVR1B (activin A receptor type 1B)
- CLTCL1 (clathrin heavy chain like 1)
- GUCY2C (guanylate cyclase 2C)
- CHD1 (chromodomain helicase DNA binding protein 1)
- MBIP (MAP3K12 binding inhibitory protein 1)
- BCR (BCR activator of RhoGEF and GTPase)
- TNNI3K (TNNI3 interacting kinase)
- MAML3 (mastermind like transcriptional coactivator 3)
- PMS2 (PMS1 homolog 2, mismatch repair system component)
- CDK12 (cyclin dependent kinase 12)
- AKAP12 (A-kinase anchoring protein 12)
- PTCH1 (patched 1)
- PAX3 (paired box 3)
- MLLT3 (MLLT3 super elongation complex subunit)
- GRK3 (G protein-coupled receptor kinase 3)
- KIAA1549 (KIAA1549)

Set: NCIH2196
disease: carcinoma; small cell lung cancer (lung primary) (Cell Line Ontology, CLO_0008063)
